Relations of Homo sapiens POLR1F in curated interaction databases, through Pathway Commons

POLR1F interacts with ARRB2 (IntAct/BioGRID) [PMID 17620599]; ATG16L1 (BioGRID) [PMID 30196744]; BRD4 (BioGRID) [PMID 32416067]; BTRC (BioGRID) [PMID 25900982]; CFTR (IntAct) [PMID 35156780]; DHX40 (BioGRID) [PMID 35831314]; ECT2 (BioGRID) [PMID 31586073]; EHMT2 (IntAct) [PMID 26028330]; ELAVL1 (BioGRID) [PMID 19322201]; ESR1 (IntAct/BioGRID) [PMID 31527615]; FBXW11 (BioGRID) [PMID 25900982]; FIG4 (BioGRID) [PMID 26186194]; GATA3 (IntAct) [PMID 26028330]; HERC2 (BioGRID) [PMID 29511261]; HNRNPLL (BioGRID) [PMID 34133714]; INTS8 (BioGRID) [PMID 35271311]; MKI67 (IntAct/BioGRID) [PMID 26949251]; MOB3C (BioGRID) [PMID 37536630]; MPG (BioGRID) [PMID 23537643]; MTA3 (IntAct) [PMID 26028330]; MYC (BioGRID) [PMID 29467282, 36424410]; NCBP2 (BioGRID) [PMID 35831314]; NOLC1 (IntAct/BioGRID) [PMID 28514442]; NR2C2 (BioGRID) [PMID 30463901]; NR2E1 (BioGRID) [PMID 26186194].
POLR1F interacts with NUPR1 (BioGRID) [PMID 32780723]; POLR1A (IntAct/BioGRID) [PMID 26186194, 26344197, 26496610, 28514442, 33961781]; POLR1B (IntAct/BioGRID) [PMID 26186194, 26344197, 28514442, 33961781, 35271311]; POLR1C (IntAct/BioGRID) [PMID 26344197, 28514442, 33961781, 35271311]; POLR1D (BioGRID) [PMID 26186194, 26344197, 33961781, 35271311]; POLR1E (BioGRID) [PMID 33961781, 35271311]; POLR1G (BioGRID) [PMID 33961781, 34079125]; POLR1H (BioGRID) [PMID 33961781]; POLR2E (BioGRID) [PMID 35271311]; POLR2F (BioGRID) [PMID 33961781]; POLR2K (BioGRID) [PMID 35271311]; POLR2L (BioGRID) [PMID 33961781]; PPP1CC (IntAct/BioGRID) [PMID 21382349]; PRKN (BioGRID) [PMID 35256949]; RRN3 (IntAct/BioGRID) [PMID 26186194, 28514442, 33961781]; RSRP1 (IntAct/BioGRID) [PMID 26496610]; SLC13A2 (IntAct/BioGRID) [PMID 28514442]; STAU1 (BioGRID) [PMID 36232890]; TAF1D (IntAct/BioGRID) [PMID 19615732]; TFAP2C (BioGRID) [PMID 35831314]; TGM2 (IntAct/BioGRID) [PMID 26496610]; TGM5 (IntAct/BioGRID) [PMID 28514442]; TRIM67 (BioGRID) [PMID 36215168]; UBR5 (BioGRID) [PMID 31365120]; YWHAH (IntAct/BioGRID) [PMID 36931259].
POLR1F interacts with ZNF23 (IntAct/BioGRID) [PMID 28514442]; ZRANB1 (BioGRID) [PMID 35944360].
POLR1F is affected by zinc(2+) (IntAct) [PMID 14681455, 23150253, 34887565].
POLR1F is in a complex with POLR1A (IntAct) [PMID 14681455, 23150253, 34887565]; POLR1B (IntAct) [PMID 14681455, 23150253, 34887565]; POLR1C (IntAct) [PMID 14681455, 23150253, 34887565]; POLR1D (IntAct) [PMID 14681455, 23150253, 34887565]; POLR1E (IntAct) [PMID 14681455, 23150253, 34887565]; POLR1G (IntAct) [PMID 14681455, 23150253, 34887565]; POLR1H (IntAct) [PMID 14681455, 23150253, 34887565]; POLR2E (IntAct) [PMID 14681455, 23150253, 34887565]; POLR2F (IntAct) [PMID 14681455, 23150253, 34887565]; POLR2H (IntAct) [PMID 14681455, 23150253, 34887565]; POLR2K (IntAct) [PMID 14681455, 23150253, 34887565]; POLR2L (IntAct) [PMID 14681455, 23150253, 34887565].